# Cytochrome P450, E-class, group IV

Organism: Homo sapiens
Source: Harmonizome dataset InterPro Predicted Protein Domain Annotations
Set type: protein domain
Association: protein-protein domain associations by sequence similarity to domain signatures
Measurement: association by computational motif search

Genes (9):
CYP7B1, CYP26C1, CYP39A1, PTGIS, CYP8B1, CYP26B1, CYP26A1, CYP51A1, CYP7A1

Link: https://www.ebi.ac.uk/interpro/entry/IPR002403
